GAD Gene-Disease Associations
Organism: Homo sapiens
Source: Harmonizome
Gene-disease associations curated from genetic association studies

left ventricular dysfunction: AMPD1, MMP3, MMP9
  disease cluster belonging to disease group cardiovascular (Genetic Association Database)
tissue type plasminogen activator-regulated; secretion: PLAT
  disease cluster belonging to disease group unknown (Genetic Association Database)
plasma adiponectin level: ADIPOQ
  disease cluster belonging to disease group metabolic (Genetic Association Database)
kidney diseases; lupus erythematosus, systemic; systemic lupus erythematosus: HLA-DRB1, MPO
  disease cluster belonging to disease group immune (Genetic Association Database)
brain neoplasms; cerebellar neoplasms; ganglioglioma; glioma; medulloblastoma; neuroectodermal tumor, primitive; neuroectodermal tumors, primitive: TP53
  disease cluster belonging to disease group cancer (Genetic Association Database)
quantitative variation in plasma high-density lipoproteins and triacylglycerides: LPL
  disease cluster belonging to disease group other (Genetic Association Database)
ischemic coronary and cerebrovascular events: CYP2J2
  disease cluster belonging to disease group unknown (Genetic Association Database)
low-density lipoprotein cholesterol levels: PCSK9
  disease cluster belonging to disease group unknown (Genetic Association Database)
neonatal thrombocytopenia: ITGB3
  disease cluster belonging to disease group hematological (Genetic Association Database)
adenocarcinoma; adenocarcinoma, bronchiolo-alveolar; lung neoplasms: EGFR
  disease cluster belonging to disease group cancer (Genetic Association Database)
renal tubular damage: CCL2
  disease cluster belonging to disease group other (Genetic Association Database)
hemoglobin levels: HFE, TMPRSS6
  disease cluster belonging to disease group hematological (Genetic Association Database)
colonic neoplasms; recurrence: MTHFR, TYMS
  disease cluster belonging to disease group cancer (Genetic Association Database)
hemorrhagic fever with renal syndrome; pleural effusion: HLA-B, HLA-DRB1, IL1A, IL1B, IL1RN, TNF
  disease cluster belonging to disease group unknown (Genetic Association Database)
aortic stiffness: ACE, AGT, AGTR1, CYP11B2
  disease cluster belonging to disease group cardiovascular (Genetic Association Database)
increased thyroxine binding: TTR
  disease cluster belonging to disease group other (Genetic Association Database)
adenoviral infection and decreased lung function: CXADR, HLA-A, HLA-B, ITGB5
  disease cluster belonging to disease group infection (Genetic Association Database)
colorectal neoplasms, hereditary nonpolyposis; pancreatic neoplasms: MLH1, MSH2, MSH6
  disease cluster belonging to disease group cancer (Genetic Association Database)
cholesterol; coronary heart disease; lipoproteins: APOC1, APOC2, APOE, LPA
  disease cluster belonging to disease group metabolic (Genetic Association Database)
liver transplant; prostate cancer; premature ovarian failure; lupus nephritis: ABCB1, CYP3A4, CYP3A5
  disease cluster belonging to disease group cancer (Genetic Association Database)
abnormalities, multiple; chromosome breakage; facies; growth disorders; syndrome: NSD1
  disease cluster belonging to disease group developmental (Genetic Association Database)
fluorosis, dental: BGLAP, COL1A2
infertility, female; pof - premature ovarian failure; primary ovarian insufficiency: FMR1, FOXO3
  disease cluster belonging to disease group reproduction (Genetic Association Database)
diabetes mellitus; hypertension; subarachnoid hemorrhage: NOS3
  disease cluster belonging to disease group metabolic (Genetic Association Database)
hiv infections; viremia: HLA-A, HLA-B, HLA-C
  disease cluster belonging to disease group infection (Genetic Association Database)
dna damage; nasopharyngeal neoplasms: XRCC1
  disease cluster belonging to disease group cancer (Genetic Association Database)
atherosclerosis; occupational diseases: COMT
  disease cluster belonging to disease group cardiovascular (Genetic Association Database)
brain mapping: ADAMTS18
  disease cluster belonging to disease group neurological (Genetic Association Database)
obesity (bmi = 30 kg/m2): LEPR
  disease cluster belonging to disease group metabolic (Genetic Association Database)
stroke; oxidative stress: GPX1
  disease cluster belonging to disease group cardiovascular (Genetic Association Database)
